Organism: Rattus norvegicus
Source: Gene Ontology annotations
Aspect: molecular function
Evidence codes: IBA biological aspect of ancestor; IEA electronic annotation; ISO sequence orthology

Genes annotated directly (1):
- Gja5 (gap junction protein, alpha 5): enables, IBA; IEA; ISO

GO term: gap junction channel activity involved in atrial cardiac muscle cell-AV node cell electrical coupling
A wide pore channel activity that enables a direct cytoplasmic connection from an atrial cardiomyocyte to an AV node cell. The gap junction passes electrical signals between the cells contributing to cardiac conduction.
Identifier: GO:0086076
Synonyms: gap junction channel activity involved in atrial cardiomyocyte-atrioventricular node cell electrical coupling
Parent terms: is a gap junction channel activity involved in cardiac conduction electrical coupling
